# EBF1 (EBF transcription factor 1)

Organism: Homo sapiens
Source: ChEA3 tissue library, fibroblast
Content: genes co-expressed with the factor in samples of this tissue

Co-expressed genes (300):
THRB, ABCC9, PTGIS, FKBP9P1, BROX, SLC41A2, ACVR2A, TRIM38, AC083899.1, ABC7-42418200C9.1, DAW1, TNIP3, ITGAX, ALG14, EMX2, FBXO48, AC002429.5, FAM110B, NOVA1, SRGAP2B, TSHZ2, RND1, ZNF285, LGI1, SGCG,
ABCA9, MSX1, PLXDC1, NFIA, RAB30, DAAM1, SLC25A48, TCEANC, CTD-2062F14.2, RHD, GXYLT2, ASGR1, APOL6, PPIL6, AKR1C3, TRPS1, CDKL1, ZBTB20, STK31, FOXP2, ALDH6A1, MPZL3, C16orf54, FOXB1, PTGIR,
FGF7, CELF4, GPR35, XG, RPS3AP46, ABCA6, CD3G, LMO3, AMER3, CELF5, RP11-628J14.1, CFAP157, MTHFD2P1, ZNF414, OPRK1, RSRC1, PDZD8, ECM2, CCDC170, ATP8A2, BCL10, C2, SCRG1, SLC26A4, ELAVL3,
HNF1B, GPLD1, MDGA2, GCM1, PCDH17, PPIAL4G, ZNF66, TTC39C, SERAC1, EMCN, ZNF688, DPP6, ZNF652, MIR9-1HG, PER2, C6orf132, MAS1, PGBD4, STS, APOOL, SENP2, RP1-296G17.3, FMR1, ZNF578, DLX6,
PAX6, B4GALT1, DOCK8, BTN3A2, HS3ST3B1, FAM110D, EMP2, DCUN1D3, TLCD2, ZNF284, RP11-503N18.5, ZNF333, FAM76A, UBTFL11, CACNB4, KCNJ15, OLFML1, FUT2, PCDHB1, NPFFR1, LILRA5, ZSWIM1, EFR3B, ASPA, CNR2,
RBMS3, EXOSC6, ADAMTS18, NIFKP4, CCNDBP1, SCUBE1, SKIDA1, LRRC37A, ADRB1, MAP3K8, FBXL20, TNRC6B, INSR, RIPPLY3, KCNK2, TOX4, MS4A2, ZDHHC15, RPS6KA6, GPATCH2, TWIST1, SAMD12, IRF4, RAB33B, AFMID,
LDLRAD4, SULT1A1, ZNF527, RNASE4, ONECUT2, DOK2, MEDAG, CPNE8, CYSLTR2, CYP1B1, ZBTB25, XKR4, SFI1, NOS1AP, AC004386.4, LANCL3, RP5-928E24.4, PEAK3, RPLP0P2, HIF3A, EBF3, ZEB2, EPS8, FAR2P1, BAG4,
MON1B, DCN, SLITRK4, C2orf68, HMGN1P14, CRB1, MFAP5, SIX3, MYH7B, LYPD4, KB-1980E6.2, LUM, H2BC26, NPAS3, TMPRSS11B, SP110, ICA1L, POU2F3, TTLL5, KCNMB1, SYT14, TLR3, SLC30A7, RP11-113I24.1, ARRDC3,
CARMIL1, USP27X, NDRG2, NOVA2, ALPK1, RP1-34L19.1, GPR85, ANXA10, SUZ12P1, DCP1A, DENND4A, ZNF268, KIF3B, MIA2, AHR, U2AF1L4, PCBD2, KCNJ3, DOK5, VIT, SLC16A10, TRIM72, ITGB8, SAMD3, SHISA9,
SERPING1, BCDIN3D, SMIM14, SLITRK2, IL5RA, RPGRIP1L, FBXL17, IRF2, EFEMP1, TBR1, CXXC4, PNRC1, TDRD12, RUNX2, ETV3, ADD3, CNKSR2, SYT12, ADH6, MOBP, STARD9, SRGAP2C, PHACTR3, TCP11L2, NAALADL2,
PDGFA, HYDIN, PPM1N, OR8B5P, TRAF3IP2, GOLM2, AC091493.1, STXBP4, CAMK2B, LTB4R, RP11-350G24.2, FLRT2, RP5-994D16.11, MTURN, NOX4, ADPRHL1, CICP27, PHACTR1, CALCOCO2, GAN, ANKS1B, AC008686.1, GSTO2, PRCP, PCDHGB6,
LRRC4C, YPEL2, LLNLF-187D8.1, ZNF385D, WBP2NL, GRIA4, ACSF3, GPR83, LPIN3, RAB12, PPIE, SLC48A1, GDPGP1, SEC22B, CD180, DNASE1, ZNF286B, CACNA1E, LSP1, RP11-93O17.2, KCNE4, MIR1915HG, NFATC3, DAPK2, TRMT9B
